ZNF7 (zinc finger protein 7)
Homo sapiens, ChEA3 tissue library, ovary

Content: genes co-expressed with the factor in samples of this tissue

Co-expressed genes (300):
MROH7, ZNF250, ODF2L, FAM241A, FAM221A, ZNF16, TBC1D8B, METTL2B, ZNF506, MYLK3, C12orf76, RPAP2, CYSLTR1, ZNF623, PIPSL, ZNF251, MTCO1P49, ZNF283, GABPB2, ZBTB25, IGHVII-30-43, YIPF4, MIPOL1, BORCS8, NOPCHAP1,
PCDHA4, SERTAD4BP, RASEF, MPV17L, SCAI, UBXN2A, ZNF26, CLN5, CYB5R5, SLC35E3, ASB3, ZBTB8A, BLOC1S6, MTND2P7, SOD2, AC092933.4, NUPR1, KIAA1328, CDKL5, CCDC122, PEX26, ZNF431, ZNF252P, MAB21L3, MROH4P,
MORC4, HLA-DQA1, NECTIN4-AS1, ASTN2, ADAMTSL3, TRIM72, ZNF397, DMAC2L, KLRD1, FSIP2, AC090154.1, WDR73, AC007347.1, CTB-159G17.3, AL691477.1, FRK, GNRHR2, ARMC10, OPHN1, ADGRD2, LRMDA, AP3B2, PCSK5, MTCO1P47, TMEM192,
REXO1L1P, WDPCP, CCDC125, FAM228B, CTD-2008O4.1, RP11-953B20.2, AL596220.1, ZNF154, ZNF280D, ADAMTS4, LCLAT1, TMEM212, RP11-25D10.2, ACTR3BP2, RP11-814E24.1, TRAPPC3L, PDE12, SAG, TSPAN10, TOGARAM2, TRMT9B, ZSCAN30, NEDD4, USP8, PARP15,
HNRNPA1P54, ZNF273, STK33, AC073657.1, L2HGDH, ZNF791, TMEM45A, AC008565.1, AC144838.2, RP11-536C10.3, RP11-286N22.8, AC131263.1, TAF8, LYRM7, CACNA1A, HINFP, KPNA5, SSTR2, LRRC57, RP11-331G2.6, APOL4, AC004824.1, AC004824.2, TSLIG3C, SEPTIN7P2,
ADAM32, SGK3, HLA-V, MTCO3P39, SFT2D2, AL354828.2, ABRAXAS1, ZC3H11D, ZNF556, DPPA4, AL132640.1, ZNF426, ZNF445, SLC4A1APP2, AGO3, ZNF829, CYP11B1, RP11-124L9.2, SKINT1L, CCT6B, NIBAN3, HELB, ZNF37A, ZNF765, C4orf36,
PABPC1P12, GATAD1, AP4S1, NDUFV3, MTND2P33, MTCYBP15, ZNF585B, ABCC9, CTB-134H23.3, ZNF774, RP11-44M6.3, SLC1A6, RP11-740C1.2, PPP1R26P3, CFAP69, RP11-536P16.3, MTND6P25, BTBD7P1, RP11-809N15.3, TCAF2, ZNF101, PUF60, AC079248.1, SLC38A6, MTND6P2,
SRD5A1, KCNJ6, ZNF844, ZNF66, AL049794.1, ZNF37BP, RP11-361M4.1, AC093826.1, MED28, TRAPPC2, AC009060.1, WBP1LP1, POLR1HASP, RPS6KA5, CFAP54, ZNF587, AC073333.1, ATAD3C, MTND2P20, POU2AF1, RP11-74M13.4, TMEM65, XPNPEP3, AC018717.2, NEGR1,
PRR13P7, RP11-157E21.2, MPLKIP, CEACAM22P, EPB41L4A, SH2D3A, RP11-59E19.3, LDHAL6CP, TRPM4, ZNF8, BTBD19, NRBP2, CA5A, MTRFR, HOOK3, MRPL42, HHLA1, IGHVII-20-3, NEFMP1, GTPBP10, PTK2, MTND2P4, CTA-369K23.1, TRIM69, CFAP251,
ORAI2, ZC3H8, RP11-790J24.2, DUX4L17, HLA-L, IQANK1, GYG2P1, ZNF169, SLC25A40, REXO1L8P, ATP6V0A2, LRRD1, MTND5P17, MTND5P29, POU5F2, FGF13, TCEANC2, STK3, CT476828.21, CT476828.5, CACNA1D, MTND6P15, PEAK1, MDM4, P2RX5-TAX1BP3,
EEF2K, RP11-111M22.2, ATP9B, ZNF329, ATP10B, GBP4, NPM1P40, NDP, MSH5, ZNF562, AC073065.3, LAIR1, AC009091.1, ZNF529, WTIP, KCNE4, RSBN1L, MOG, INTU, ODAPH, RO60, CRYZL1, THUMPD1, ZNF382, RP11-229P13.2,
LY6E, KNCN, PHF20L1, PTGR2, XAF1, CYP3A5, PNPT1, SH3YL1, MTND2P22, EIF2AP4, MTND6P14, HAUS3, IGHVII-23-1, KCNK6, AC006326.3, STEAP2, NANOG, TTC22, RP11-959I15.1, SDHAF4, XIAP, AL353898.1, ZNF519, SFI1, RP11-362I1.2
